Organism: Homo sapiens
Source: Enrichr library PFOCR Pathways 2023
Set type: genes read from a pathway figure of a published paper
Resource: https://pfocr.wikipathways.org/

Genes (11):
APC, GSK3B, NOTCH1, SMAD2, SMAD3, SMAD4, SNAI1, SNAI2, STAT3, ZEB1, ZEB2

Gene set: PMC6829226 F4
Study: PMC6829226
